Organism: Homo sapiens
Source: Gene Ontology annotations
Aspect: biological process
Evidence codes: IBA biological aspect of ancestor; IDA direct assay; IEA electronic annotation; IMP mutant phenotype; ISS sequence or structural similarity

Genes annotated directly (9):
- GP2 (glycoprotein 2): involved in, IBA
- WDR1 (WD repeat domain 1): involved in, IEA
- JAGN1 (jagunal vesicle mediated transporter 1): involved in, IEA
- CD177 (CD177 molecule): involved in, IMP PMID:28807980
- ITGB2 (integrin subunit beta 2): involved in, IMP PMID:28807980
- IRAK4 (interleukin 1 receptor associated kinase 4): involved in, IMP PMID:19663824
- DAPK2 (death associated protein kinase 2): involved in, IEA
- UMOD (uromodulin): involved in, IDA PMID:20798515; IBA
- EMP2 (epithelial membrane protein 2): involved in, ISS; IEA

Shown not to apply (1):
- CD177 : involved in, IMP PMID:28240246

Further genes annotated to more specific terms (47):
BSG, CCL27, CCL28, CCL3, CD300H, CKLF, CXADR, CXCL10, CXCL13, CXCL17, CXCL3, CXCL5, CXCL6, CXCL8, CXCL9, CXCR1, CXCR2, DPEP1, EDN2, EDN3, GBF1, GPR35, JAML, LGALS3, PDE4B,
PECAM1, PF4, PF4V1, PIK3CA, PIK3CD, PIK3CG, PIKFYVE, PIP5K1C, PLA2G1B, PPBP, PPIA, PPIB, PRTN3, S100A12, S100A8, S100A9, SAA1, SRP54, SYK, TGFB2, TREM1, XCL1

GO term: neutrophil migration
The movement of a neutrophil within or between different tissues and organs of the body.
Identifier: GO:1990266
Parent terms: is a granulocyte migration
Child terms with annotated genes: neutrophil chemotaxis (46); neutrophil extravasation (6)
